Organism: Mus musculus
Source: miEAA, GO Annotations indirect mature

microRNAs (16):
mmu-miR-105, mmu-miR-1191a, mmu-miR-24-3p, mmu-miR-291a-5p, mmu-miR-291b-5p, mmu-miR-3087-3p, mmu-miR-3110-5p, mmu-miR-339-3p, mmu-miR-3470b, mmu-miR-466d-5p, mmu-miR-466i-5p, mmu-miR-466k, mmu-miR-466l-5p, mmu-miR-511-3p, mmu-miR-5125, mmu-miR-804

microRNA set: Weibel-Palade body (GO:0033093)
